Organism: Xenopus tropicalis
Source: Alliance of Genome Resources disease annotations
Evidence codes: IEA electronic annotation

Associated genes (5):
- mcoln1 (mucolipin TRP cation channel 1): implicated via orthology, IEA based on MCOLN1 (Hsa), Trpml (Dme)
- gnptg (N-acetylglucosamine-1-phosphate transferase subunit gamma): implicated via orthology, IEA based on GNPTG (Hsa)
- mcoln2 (mucolipin TRP cation channel 2): implicated via orthology, IEA based on Trpml (Dme)
- neu1 (neuraminidase 1 (lysosomal sialidase)): implicated via orthology, IEA based on Neu1 (Mmu)
- mcoln3 (mucolipin TRP cation channel 3): implicated via orthology, IEA based on Trpml (Dme)

Further genes annotated to more specific terms (5):
- myo5b (myosin VB)
- gnptab (N-acetylglucosamine-1-phosphate transferase subunits alpha and beta)
- myo5a (myosin VA)
- myo5c (myosin VC)
- cdc42 (cell division cycle 42)

Disease: glycoproteinosis
A mucolipidosis that is characterized by a deficiency of the enzyme alpha-N -acetyl neuraminidase (sialidase).
Identifier: DOID:3343
Synonyms: cherry red spot myoclonus syndrome; ganglioside sialidase deficiency disease; mucolipidosis type III; pseudo-Hurler disease; pseudo-Hurler diseases; Pseudo Hurler Polydystrophy
Parent terms: is a mucolipidosis; is a carbohydrate metabolic disorder; is a Metabolic Bone Diseases; is a Lysosomal Storage Diseases, Nervous System
Child terms with annotated genes: microvillus inclusion disease (4); mucolipidosis II alpha/beta (1); mucolipidosis III alpha/beta (1); mucolipidosis III gamma (1)
